Organism: Homo sapiens
Source: Rat Genome Database disease ontology annotations
Evidence codes: IAGP association of genotype and phenotype

Genes annotated directly (1):
- MYO1A (myosin IA): IAGP from ClinVar; IAGP from OMIM; IAGP from ClinVar PMID:12736868; 1 more

Disease: congenital diarrhea 15
A disease characterized by severe diarrhea with an abrupt onset in infancy and resolution by the second year of life. Caused by compound heterozygous mutation in the MYO1A gene on chromosome 12q13.
Identifier: DOID:9009331
Synonyms: DIAR15; MYO1A-related disorder
Parent terms: is a congenital diarrhea
